Compounds and their targets, DrugCentral
Organism: Shigella dysenteriae

allopurinol: Shiga toxin subunit A (stxA; pIC50 4.62; unclassified)
